# mono-olein transacylation activity (GO:0051264)

Organism: Homo sapiens
Source: miEAA, GO Annotations indirect mature

microRNAs (108):
hsa-miR-520g-3p, hsa-miR-7151-3p, hsa-miR-6813-3p, hsa-miR-939-3p, hsa-miR-506-3p, hsa-miR-1228-3p, hsa-miR-155-5p, hsa-miR-6852-5p, hsa-miR-6134, hsa-miR-17-5p, hsa-miR-6878-3p, hsa-miR-1249-5p, hsa-miR-6880-5p, hsa-miR-590-3p, hsa-miR-5189-3p, hsa-miR-3714, hsa-miR-6823-5p, hsa-miR-1976, hsa-miR-106b-5p, hsa-miR-4687-5p, hsa-miR-335-5p, hsa-miR-4794, hsa-miR-5582-5p, hsa-miR-4465, hsa-miR-6785-5p,
hsa-miR-26b-5p, hsa-miR-6817-5p, hsa-miR-7112-5p, hsa-miR-150-5p, hsa-miR-1304-5p, hsa-miR-744-5p, hsa-miR-6825-5p, hsa-miR-4524a-3p, hsa-miR-3198, hsa-miR-129-5p, hsa-miR-3123, hsa-miR-4757-5p, hsa-miR-93-5p, hsa-miR-4308, hsa-miR-4731-5p, hsa-miR-148b-3p, hsa-miR-6747-3p, hsa-miR-6727-3p, hsa-miR-6513-3p, hsa-miR-2113, hsa-miR-6778-3p, hsa-miR-8074, hsa-miR-8062, hsa-miR-664a-5p, hsa-miR-519d-3p,
hsa-miR-212-5p, hsa-miR-8055, hsa-miR-130b-5p, hsa-miR-6504-3p, hsa-miR-4294, hsa-miR-652-3p, hsa-miR-5739, hsa-miR-20a-5p, hsa-miR-656-5p, hsa-miR-4727-5p, hsa-miR-6744-3p, hsa-miR-4524b-3p, hsa-miR-7854-3p, hsa-miR-30e-3p, hsa-miR-6783-3p, hsa-miR-30a-3p, hsa-miR-6832-5p, hsa-miR-23b-5p, hsa-miR-1343-3p, hsa-miR-4722-3p, hsa-miR-4309, hsa-miR-1297, hsa-miR-7113-3p, hsa-miR-186-3p, hsa-miR-9500,
hsa-miR-2277-5p, hsa-miR-4279, hsa-miR-4699-5p, hsa-miR-4479, hsa-miR-4292, hsa-miR-4701-5p, hsa-miR-5589-5p, hsa-miR-5010-3p, hsa-miR-4728-5p, hsa-miR-520h, hsa-miR-124-3p, hsa-miR-3910, hsa-miR-6742-3p, hsa-miR-411-5p, hsa-miR-4775, hsa-miR-149-3p, hsa-miR-23a-5p, hsa-miR-552-3p, hsa-miR-20b-5p, hsa-miR-197-3p, hsa-miR-4769-3p, hsa-miR-6797-5p, hsa-miR-1289, hsa-miR-4763-5p, hsa-miR-6807-5p,
hsa-miR-764, hsa-miR-30d-3p, hsa-miR-4438, hsa-miR-6883-5p, hsa-miR-26a-5p, hsa-miR-6791-5p, hsa-miR-6765-3p, hsa-miR-4735-5p
